Organism: Homo sapiens
Source: Harmonizome dataset GeneSigDB Published Gene Signatures
Set type: PubMedID
Association: gene-PubMedID associations by PubMedID of publication reporting gene signature
Measurement: association by data aggregation

Genes (24):
BCR, CLK2, CREB5, EDNRA, ENPP1, GHR, H1-10, IGF2, IGFBP3, JUNB, LYN, MYCL, OSMR, PTN, RAD23A, RAD51, RBL1, RRAD, SPP1, TGFBI, TIMP4, TLX1, USP9X, VHL

Gene list: 12163391-Table2
Study: PMID:12163391
Link: http://genesigdb.org/genesigdb/signaturedetail.jsp?signatureId=12163391-Table2
